GO term: L-citrulline biosynthetic process
Species: Mus musculus
Database: Gene Ontology annotations
Description: The chemical reactions and pathways resulting in the formation of L-citrulline, N5-carbamoyl-L-ornithine, an alpha amino acid not found in proteins.
Identifier: GO:0019240
Synonyms: citrulline anabolism; citrulline biosynthesis; citrulline formation; citrulline synthesis
Parent terms: is a amino acid biosynthetic process; is a non-proteinogenic amino acid biosynthetic process
Aspect: biological process
Evidence codes: IBA biological aspect of ancestor; IEA electronic annotation; ISO sequence orthology; ISS sequence or structural similarity

Genes annotated directly (3):
- Aldh18a1 (aldehyde dehydrogenase 18 family, member A1): involved in, ISS; IEA; ISO
- Cad (carbamoyl-phosphate synthetase 2, aspartate transcarbamylase, and dihydroorotase): involved in, ISO; IEA
- Otc (ornithine transcarbamylase): involved in, IBA; ISO; IEA
